Organism: Mus musculus
Source: Gene Ontology annotations
Aspect: molecular function
Evidence codes: IEA electronic annotation

Genes annotated directly (1):
- Tdp2: enables, IEA

Further genes annotated to more specific terms (1):
Tdp1

GO term: tyrosyl-DNA phosphodiesterase activity
Catalysis of the hydrolysis of phosphotyrosyl groups formed as covalent intermediates (in DNA backbone breakage) between a DNA topoisomerase and DNA.
Identifier: GO:0070259
Parent terms: is a phosphoric diester hydrolase activity; is a catalytic activity, acting on DNA
Child terms with annotated genes: 3'-tyrosyl-DNA phosphodiesterase activity (1); 5'-tyrosyl-DNA phosphodiesterase activity (1)
